Organism: Homo sapiens
Source: ChEA3 tissue library, muscle
Content: genes co-expressed with the factor in samples of this tissue

Co-expressed genes (300):
SYPL1, NDUFB4, UBE2B, CAMTA1, SNRNP27, EMC2, DNAJC19, ATP5PF, MRPL33, XPA, PLAAT3, MTERF4, MICOS10, IMMP2L, NDUFA7, PIGP, NDUFC1, COX17, MCEE, VPS29, APOOL, ANAPC16, PPID, C1D, NDUFAF4,
NIT2, HIGD2A, MRPL57, BABAM2, OARD1, SDHC, GABARAPL2, RWDD1, MRPL20, PPP6C, CYSTM1, NDUFA12, BHLHE41, CISD1, RCOR3, KGD4, TOB1, FKBP3, AMZ2P1, TMEM126A, MRPS33, GTF2H5, NDUFS4, CDADC1, LCMT1,
PLGRKT, TPRKB, ETFRF1, MRPL1, SKP1, ACADL, BANF1, ZCRB1, MRPL45, NDUFC2, TOMM7, LAMTOR5, COA5, IMMP1L, COX14, NDUFB6, FXN, NDUFA5, MRPS17, COPS5, MTIF3, SELENOK, EBAG9, TAF3, CNBP,
DNAJB6, SDHD, PPP3CB, TIMM21, MRPS10, CMBL, NKIRAS1, CEBPZOS, TXN2, UQCC5, MTRES1, CEP63, MGST2, TXNL1, RNF146, MRPL40, GTPBP8, COX6C, UQCRB, MRPL21, SNRNP35, ATP5MC2, ASB15, MRPS18C, UBE2D1,
EIF4E3, UBE2G1, TRMT13, COA3, EIF3J, ITGAE, ENY2, RNF7, SLC25A26, ATP5MJ, NDUFA2, ATP5MG, NEXN, SDHAF3, CHCHD1, HADH, ZCWPW2, WBP4, NFATC1, POLR2I, TMEM242, OSGEPL1, SMDT1, CRBN, BRCC3,
LDAF1, CIART, JPH1, PNPLA4, SLIRP, LSM3, LMBRD1, EIF4EBP3, ECH1, IER3IP1, PDCL3, COA8, FMC1, STMP1, HIBCH, DNAAF10, AK6, UBE2V2, LSM10, ZNG1B, LSM5, METTL5, SETD6, MED4, SH3BGR,
NDUFB2, RP13-585F24.1, UQCC6, NAA20, PTS, HIKESHI, KPNA3, SMIM19, EIF1B, ATP5MK, PSMA3, BOLA3, COPS4, ISCU, ART3, OSER1, RWDD3, UTP11, COX19, NDUFAF7, HDDC2, AKTIP, LIAS, TM6SF1, MRPL43,
ANAPC11, RPS13, UQCRQ, MAOB, THOC7, MKKS, PFDN1, MT-ND3, PHPT1, COX16, NDUFB3, ASB8, GPATCH8, TMEM14B, COQ3, BORCS7, VCF2, PHYH, LRRC28, ACADM, TAPT1, IKZF5, CRYAB, MED7, MTCP1,
NIPSNAP3B, NUDT9, THEM4, RP11-587D21.1, POLR2J, COXFA4, SEM1, DOK5, DHRS7B, RPLP1, MIF4GD, PPDPFL, UQCR10, EMC6, COMMD3, WWP1, MRPS7, KBTBD3, RBFOX1, ADHFE1, CDNF, UQCC2, MBP, AMPD1, RP4-635E18.9,
NDUFA3, METTL22, TRIM7, NDUFAF1, EMC3, CTC-209L16.1, TTC1, RPL21P44, SESN1, QDPR, C9orf78, RPLP1P6, IL17D, AIMP1, CX3CR1, MED14, SLAIN2, LYSMD4, CHURC1, ACAT1, CRIPT, OSBPL1A, UFSP2, MTND4P35, VPS28,
RPP21, KRT10-AS1, MRPL48, PPTC7, NTPCR, PER3, PFKFB1, HSF2, RTF1, NDUFA6, ZNF271P, RBX1, DBNDD2, GHR, PPM1B, SYPL2, C15orf61, MT-ND1, POLR3K, PSMC1P5, SMIM10L1, HADHB, RNF13, TMEM186, MRPS18A,
BOLL, TIMM9, SATB1, RP11-572P18.1, MN1, GYG1, ANKRD46, ECHDC2, LMOD3, ALDH5A1, MYPOP, CLIC5, ZCCHC10, AAMDC, TMEM11, CPEB3, ACYP2, TMBIM4, N4BP2L1, AC092155.1, VAPB, NIPSNAP2, TMEM60, ATP5PO, TIMM8B

Transcription factor: ZNF706 (zinc finger protein 706)
